Organism: Sus scrofa
Source: Gene Ontology annotations
Aspect: biological process
Evidence codes: IBA biological aspect of ancestor; IEA electronic annotation

Genes annotated directly (1):
- MED1 (mediator complex subunit 1): involved in, IBA; IEA

Genes annotated directly: involved in, IEA (4):
- CTSL (cathepsin L)
- CTSS (cathepsin S)
- CTSH (cathepsin H)
- BRD8 (bromodomain containing 8)

GO term: cellular response to thyroid hormone stimulus
A change in state or activity of a cell (in terms of movement, secretion, enzyme production, gene expression, etc.) as a result of a thyroid hormone stimulus.
Identifier: GO:0097067
Parent terms: is a cellular response to hormone stimulus; is a response to thyroid hormone
